D-glucose:proton symporter activity
Xenopus tropicalis, Gene Ontology annotations

Enables the transfer of a solute or solutes from one side of a membrane to the other according to the reaction: D-glucose + H+ = D-glucose + H+. Symporter activity enables the active transport of a solute across a membrane by a mechanism whereby two or more species are transported together in the same direction in a tightly coupled process not directly linked to a form of energy other than chemiosmotic energy.

Identifier: GO:0005356
Synonyms: glucose:proton symporter activity; hydrogen:glucose symporter activity
Parent terms: is a hexose:proton symporter activity; is a D-glucose transmembrane transporter activity
Aspect: molecular function
Evidence codes: IEA electronic annotation

Genes annotated directly (1):
- slc45a1 (solute carrier family 45 member 1): enables, IEA
